Organism: Homo sapiens
Source: Harmonizome dataset GeneRIF Biological Term Annotations
Set type: biological term
Association: gene-biological term associations from literature-supported statements describing functions of genes
Measurement: association by literature curation

Genes (1633):
A2M AADAT AATF ABCA1 ABCA7 ABCB1 ABCC1 ABCC10 ABCC3 ABCC8 ABCG2 ABL1 ACAP1 ACE ACE2 ACKR3 ACKR5 ACO1 ACRBP ACTA1 ACTC1 ACTG1 ACTN3 ACYP2 ADAM33
ADAMTS1 ADAMTS4 ADAMTS5 ADAMTS8 ADAMTS9 ADAP1 ADCYAP1 ADCYAP1R1 ADGRG1 ADH1B ADH1C ADIPOQ ADIPOR1 ADIPOR2 ADM ADNP ADORA1 ADORA2A ADORA2B ADRB2 ADSL ADSS2 AFP AGER AGPAT2
AGRN AGT AGTR1 AHCYL1 AHR AHSG AHSP AICDA AIF1 AIPL1 AIRE AKAP12 AKAP13 AKAP4 AKAP5 AKR1C1 AKR1C3 AKT1 AKT1S1 AKT2 AKT3 ALCAM ALDH1A1 ALG10B ALK
ALOX12 ALOX15 ALPI ALPL AMACR AMBP ANAPC1 ANGPT1 ANKRD27 ANOS1 ANP32A ANXA11 ANXA2 ANXA7 AP1M1 AP2A2 AP2M1 APBA3 APC APCS APEX1 APOA1 APOA4 APOA5 APOBEC3A
APOBEC3B APOBEC3C APOBEC3F APOBEC3G APOBEC3H APOC1 APOC3 APOE APOL1 APOL2 APOM APP APPL1 APPL2 AQP2 AQP3 AR ARF1 ARF6 ARFGAP1 ARFGEF1 ARHGAP35 ARHGDIB ARHGEF1 ARHGEF11
ARHGEF12 ARHGEF16 ARHGEF26 ARHGEF6 ARHGEF7 ARID1A ARL4D ARNT ARPC5 ARRB1 ARRB2 ASAP1 ASB11 ASH2L ASIC1 ASPM ATF2 ATF3 ATG16L1 ATM ATN1 ATOX1 ATP2B2 ATP2C2 ATP7B
ATR ATRIP ATXN1 ATXN3 AURKA AVEN AZU1 B2M B3GAT1 BACE1 BACH1 BAG1 BAG3 BAIAP2L1 BAK1 BANF1 BAX BBC3 BCAR1 BCAR3 BCHE BCL10 BCL2 BCL2L1 BCL2L11
BCL3 BCL6 BCR BDNF BEX2 BGN BHMT BID BIK BIN1 BIRC3 BIRC5 BIRC6 BLM BMI1 BMP4 BMPR1B BNIP3 BRAF BRCA1 BRCA2 BRD4 BSCL2 BSG BST2
BTC BTRC BUB1 BUB1B C1QA C1QB C1QC C1R C1S C4BPA C6orf89 C8G CA8 CA9 CACNA1C CACNA1H CADM3 CADM4 CALCRL CALR CAMK2A CAMK2G CAMK4 CAMP CARD11
CARMIL1 CASP3 CASP8 CASP9 CAT CAV1 CBFB CBL CBLB CBS CBX1 CBX3 CBX7 CCHCR1 CCK CCL2 CCL20 CCL21 CCL22 CCL24 CCL28 CCL4 CCL5 CCN1 CCN2
CCNA1 CCNA2 CCNB1 CCNB2 CCND1 CCND2 CCNG1 CCNT1 CCR1 CCR2 CCR3 CCR4 CCR5 CCR6 CCR7 CD14 CD151 CD19 CD1A CD1C CD1D CD209 CD22 CD226 CD274
CD276 CD28 CD34 CD36 CD38 CD4 CD40 CD40LG CD44 CD46 CD47 CD5 CD63 CD70 CD80 CD82 CD9 CD99 CDC25C CDC34 CDC37 CDC42 CDCA5 CDH1 CDH13
CDH2 CDK1 CDK2 CDK5 CDK5RAP3 CDK8 CDKN1A CDKN1B CDKN2A CDX1 CEACAM1 CEACAM3 CEACAM6 CEBPB CEL CETP CFH CFI CFL1 CFLAR CFTR CHAT CHD1 CHEK1 CHEK2
CHGA CHMP4B CHRM1 CHRM2 CHRM3 CHRNA7 CHRNB2 CHRNE CHUK CIDEA CISD1 CITED2 CKB CLCA1 CLCN2 CLCN3 CLDN14 CLDN7 CLEC4M CLEC7A CLIC1 CLIP1 CLTC CNOT8 COL18A1
COL4A1 COL4A3 COMMD1 COMT COX5B CR1 CREB1 CREBBP CREBZF CRH CRHR1 CRK CRKL CRP CRYAA CSF1 CSF3 CSK CSNK1A1 CSNK1D CSNK2A1 CSNK2A2 CST3 CST7 CTBP1
CTC1 CTCFL CTLA4 CTNNB1 CTNND1 CTSF CTSL CTTN CUL3 CX3CL1 CX3CR1 CXCL1 CXCL10 CXCL11 CXCL12 CXCL8 CXCL9 CXCR3 CXCR4 CYBB CYBRD1 CYCS CYP11B1 CYP11B2 CYP19A1
CYP26B1 CYP2C9 CYP2D6 CYP3A5 CYREN CYTIP DAB2 DACT1 DAG1 DAPK1 DAXX DCDC2 DCK DCN DCTN2 DCX DDC DDR2 DDX21 DDX28 DEFA5 DEFB1 DEFB103B DEFB4A DELEC1
DES DFFB DHX15 DHX58 DICER1 DIXDC1 DKK1 DLL1 DLL4 DLX3 DLX4 DNAAF4 DNAJB4 DNAJB9 DNAJC10 DNAJC7 DNM1 DNMT1 DNMT3L DOT1L DPP4 DRAM1 DRD1 DRD2 DRD5
DRG1 DTNBP1 DUSP6 DVL1 DYRK1A DYRK3 E2F1 E2F3 E2F4 E2F7 E2F8 EBAG9 EBNA1BP2 EDN1 EEF1A1 EFNB1 EFNB2 EGF EGFR EGLN1 EGLN3 EGR1 EHD4 EIF2AK2 EIF4G1
ELANE ELAVL1 ELK1 ENDOG ENG ENPP2 EPAS1 EPB41 EPCAM EPHA2 EPHA4 EPHB1 EPHB6 EPM2A EPO EPPIN ERAP1 ERBB2 ERBB3 ERCC2 ERCC3 ERG ESPN ESR1 ESR2
ETV6 EWSR1 EZH2 EZR F10 F2 F2R F2RL1 F2RL3 F3 F7 F8 F9 FADD FAM9C FAN1 FANCD2 FANCI FAS FASLG FBXO5 FBXW7 FCER1A FCER2 FCGR2A
FCGR2B FCN1 FERMT1 FFAR1 FGF1 FGF19 FGF2 FGF7 FGFR1 FGFR2 FHOD1 FIS1 FKBP8 FKRP FLG FLI1 FLT1 FLT3 FLT4 FMR1 FN1 FNDC3B FOS FOXA2 FOXE1
FOXM1 FOXO1 FOXP3 FPR1 FPR2 FPR3 FRAT1 FSCN1 FSHR FST FSTL1 FSTL3 FTH1 FTL FTSJ1 FUBP1 FUS FUT1 FUT3 FUT7 FXYD5 FZD5 FZD7 G3BP1 G6PD
GABRA4 GAL3ST2 GALE GALNT2 GAPDH GATA1 GATA2 GATA4 GATC GBP1 GCC1 GCC2 GCG GCH1 GCK GCKR GCLC GCNT1 GCSAM GDF3 GFAP GFER GH1 GHSR GIP
GJA1 GJB6 GKN1 GKN2 GLRX2 GLS GLUD1 GNA11 GNA12 GNA13 GNA14 GNA15 GNAS GNE GNMT GOLGA1 GOLGA4 GP1BA GPBAR1 GPER1 GPIHBP1 GPNMB GPX1 GREB1 GRIA1
GRK2 GRK5 GRM3 GRM5 GSK3A GSK3B GSN GSTA1 GSTA4 GSTM1 GSTP1 GSTT1 GTSE1 GYG1 GZMB GZMH H2AX H2AZ1 H4C16 HACE1 HAMP HAT1 HAUS8 HAVCR1 HAVCR2
HBA1 HBEGF HCCAT5 HCFC1 HDAC1 HDAC2 HDAC6 HEXIM1 HEY2 HGF HIF1A HIF1AN HIPK2 HK2 HLA-A HLA-B HLA-DPB1 HLA-DQA1 HLA-DRB1 HLA-G HMGB1 HMGB2 HMMR HMOX1 HNF4A
HNP1 HNRNPC HNRNPD HOTAIR HOXA10 HOXA5 HOXB13 HOXD13 HP HPCAL1 HPGDS HPN HPSE HPX HR HRAS HRG HSD17B1 HSF1 HSF4 HSP90AA1 HSPA1A HSPA4 HSPA5 HSPA8
HSPB1 HSPB2 HTR3B HTR7 HTRA2 HTT HUWE1 HVCN1 HYOU1 IAPP IBSP ICAM1 ICAM2 ID1 ID2 ID3 IDE IDH1 IDO1 IDO2 IFI35 IFIH1 IFNA1 IFNA2 IFNB1
IFNG IFNL1 IFNL3 IFRD1 IGF1 IGF1R IGF2 IGF2BP1 IGF2BP3 IGFBP1 IGFBP3 IGFBP5 IGFBP7 IGHE IKBKB IKZF1 IL10 IL10RB IL12B IL13 IL13RA1 IL13RA2 IL15 IL16 IL17A
IL18 IL1B IL1R2 IL1RAPL1 IL1RN IL2 IL21 IL21R IL22RA1 IL23A IL24 IL27 IL27RA IL2RA IL3 IL31 IL33 IL37 IL4 IL5 IL6 IL6R IL6ST IL7 IL7R
IL9 IL9R ILK ING1 ING4 INHBA INPP5D INPPL1 INS INSIG1 IPPK IQGAP1 IRF3 IRF4 IRS1 ITGA2B ITGA3 ITGA4 ITGA5 ITGA6 ITGA7 ITGA9 ITGAM ITGAV ITGB1
ITGB2 ITGB3 ITGB4 ITGB5 ITLN1 ITSN1 JAG1 JMJD6 JMY JUN JUNB KAT2A KAT2B KAT5 KAT6B KCNE1 KCNE2 KCNH2 KCNJ11 KCNJ2 KCNK3 KCNMB1 KDELR1 KDM2A KDM4A
KDR KHDRBS1 KHSRP KIAA0319 KIAA1328 KIF11 KIF14 KIF2C KIR2DL1 KIR2DL3 KIR3DL1 KIRREL1 KISS1 KIT KITLG KL KLF1 KLF10 KLF2 KLF4 KLF6 KLF8 KLHL3 KLK2 KLK3
KLRK1 KMT2A KPNA1 KPNA2 KRAS KTN1 L3MBTL1 LAMA5 LAMB1 LAMC1 LARP1 LAT2 LATS2 LCK LCN2 LDLR LEF1 LEP LEPQTL1 LGALS1 LGALS3 LGALS7 LGALS8 LHCGR LILRA2
LIN9 LIPG LMF1 LMNA LMO2 LOXL1 LPA LPAR1 LPAR2 LPL LRAT LRP1 LRP6 LRRC4 LRRK2 LTB4R2 LURAP1 LY96 LYZ MAGED1 MAGI3 MAP1LC3A MAP2K1 MAP2K2 MAP3K2
MAP3K7 MAP3K8 MAPK1 MAPK10 MAPK12 MAPK14 MAPK3 MAPK7 MAPK8 MAPKAPK2 MAPT MAS1 MASP2 MATN3 MAVS MBL2 MC1R MC3R MC4R MCAM MCL1 MCM10 MCM2 MCM4 MCOLN3
MCPH1 MDK MDM2 MDM4 MECOM MECP2 MED14 MED8 MELTF MEOX2 MET METAP2 MGARP MGAT5 MIF MIR137 MIR141 MIR145 MIR146A MIR17 MIR184 MIR185 MIR199A1 MIR200A MIR200B
MIR200C MIR205 MIR21 MIR218-1 MIR29B1 MIR31 MIR424 MIRLET7D MKI67 MLH1 MLLT10 MMP1 MMP10 MMP14 MMP15 MMP16 MMP2 MMP28 MMP3 MMP7 MMP8 MMP9 MOG MOV10 MPG
MPO MRC1 MRPL41 MS4A1 MSH2 MSH4 MSH6 MSI1 MSMB MSTN MT-TM MT1A MTA1 MTF1 MTOR MTSS1 MUC1 MUC4 MUC5AC MUSK MUTYH MYB MYBL2 MYBPC3 MYC
MYH7 MYLK MYO1B MYO1C MYO3A NAA10 NAGLU NANOG NAT2 NCAM1 NCK1 NCOA3 NCOR2 NECTIN1 NEDD8 NEIL1 NEK2 NELL2 NF2 NFE2L2 NFE4 NFKB1 NFKB2 NFKBIA NHEJ1
NHERF2 NHLH2 NKX2-1 NLGN4X NLK NLRP12 NLRP3 NLRP7 NOD1 NOD2 NOS1 NOS2 NOS3 NOTCH1 NOTCH3 NPAT NPM1 NPPB NQO1 NR0B1 NR1H2 NR1H3 NR1H4 NR1I2 NR1I3
NR2C1 NR2C2 NR2E1 NR3C1 NR3C2 NR5A1 NRG1 NRP1 NRP2 NSD1 NTN4 NTRK2 NTS NTSR2 NUAK2 NUCLEOLIN NUDT5 NUP98 OAZ1 OLR1 OPRD1 OPRK1 OPRL1 OPRM1 OPTN
OR2J3 ORC1 OS9 OSTF1 OXT OXTR P2RX7 P2RY2 PADI4 PAF1 PAG1 PAK1 PAK2 PALB2 PALD1 PAPPA PAQR5 PAQR7 PAQR8 PARD6B PARG PARP1 PATZ1 PAX6 PBRM1
PBX3 PCBP2 PCDH11X PCNA PCNT PCSK9 PDCD1 PDCD6IP PDE3B PDGFB PDGFRB PDIA2 PDIA3 PDIA6 PDZK1 PEA15 PEBP1 PEBP4 PES1 PF4 PGR PHC3 PHF8 PHOX2A PI3
PIK3CA PIK3R1 PIM1 PIM2 PIN1 PINK1 PITX2 PIWIL2 PKD1 PLA2G4A PLA2G7 PLAU PLAUR PLCB1 PLCG1 PLD1 PLG PLK1 PLK4 PLN PLP1 PLTP PLXNA1 PMAIP1 PMF1
PML PMS2 PODXL POLB POLH POLK POLL POLM POLR2A POMC PON1 POT1 POU4F1 POU4F3 POU5F1 PPARD PPARG PPARGC1A PPBP PPM1D PPOX PPP1CB PPP1R12A PPP1R13B PPP1R13L
PPP1R15A PPP1R16B PPP2R3A PPP2R5A PQBP1 PRAF2 PRDX1 PRDX2 PRDX3 PRDX5 PRDX6 PRG2 PRG4 PRKACA PRKAR2A PRKCA PRKCE PRKCQ PRKCZ PRKD2 PRKDC PRL PRM1 PRM2 PRMT1
PRNP PROC PROM1 PROS1 PROX1 PSAP PSEN1 PSG1 PSIP1 PSMB8 PSMC5 PSMD4 PSRC1 PTBP1 PTEN PTGER2 PTGS2 PTHLH PTK2 PTK2B PTN PTP4A1 PTP4A2 PTP4A3 PTPN1
PTPN11 PTPN6 PTPRC PTPRJ PTX3 PURA PXN PYY RAB1A RAB25 RAB5A RAB7A RAC1 RAC3 RACK1 RAD1 RAD51 RAD52 RAET1E RAF1 RALA RAP1A RAP1B RAPGEF3 RARA
RARB RASD2 RASGRF1 RASGRF2 RASGRP4 RASSF1 RB1 RBBP5 RBBP6 RBFOX2 RBM5 RBP1 RBP4 RCHY1 RECQL5 REG4 RELA RET RETN RFC1 RGL2 RGR RGS16 RGS4 RHEB
RHOA RHOB RHOC RIGI RLN1 RNASE3 RNASE7 RNASEL RND3 RNF20 RNF43 RNH1 RNLS ROBO1 ROCK1 RPA1 RPLP0 RPS3 RPS6KA1 RPS6KA2 RPS6KA3 RPS6KB1 RPS9 RPSA RRM1
RSAD2 RUNX1 RUNX1T1 RUNX2 RUNX3 RXRA RYR2 S100A1 S100A11 S100A7 S100A7A S100P S1PR1 SAA1 SAMHD1 SARM1 SASS6 SATB1 SAV1 SCARB1 SCD SCGB3A1 SCN4A SCNN1A SCP2
SCT SDC1 SEC14L2 SEL1L SELL SELP SELPLG SEMA3A SEMA3F SEMA5A SEMG1 SENP1 SENP2 SENP3 SEPTIN7 SERPINB5 SERPINB9 SERPIND1 SERPINE1 SERPINF1 SERPING1 SETD7 SFN SFTPC SFTPD
SGO2 SHANK3 SIAH2 SIRT1 SIRT2 SIRT3 SIVA1 SIX1 SIX6 SKI SKIL SKP2 SLAMF1 SLBP SLC10A2 SLC11A1 SLC11A2 SLC12A4 SLC14A1 SLC16A1 SLC1A3 SLC22A1 SLC25A4 SLC26A4 SLC28A1
SLC29A1 SLC2A9 SLC40A1 SLC5A5 SLC5A8 SLC6A3 SLC6A4 SLC7A5 SLC9A1 SLC9B2 SLPI SMAD4 SMAD6 SMARCA4 SMARCA5 SMARCE1 SMC3 SMN1 SMO SMYD2 SNAI1 SNAI2 SNAI3 SNAP25 SNCA
SNCB SNCG SNX1 SNX18 SOCS1 SOCS3 SOD1 SOD2 SOST SP1 SP7 SPI1 SPOP SPP1 SPRY2 SRC SREBF1 SRF SRSF6 SRSF7 SS18 SSRP1 ST14 STAMBP STAR
STAT3 STAT5A STAT5B STAT6 STEAP1 STING1 STK11 STK17B STK3 STMN1 STMN2 STON2 STRA6 STRADA STUB1 STX6 STYXL1 SUMO1 SUMO2 SUMO3 SUOX SUPT6H SYK SYNCRIP TAB2
TAC1 TADA2B TAF4 TAF5 TAF5L TAF9 TAP1 TAPBP TAPBPL TARDBP TAS2R38 TBP TBX2 TBX5 TBXA2R TBXT TCF3 TCF7L2 TDG TDO2 TDP2 TERF1 TERF2 TERF2IP TERT
TFPI TFPI2 TGFB1 TGFBR1 TGFBR2 TGFBR3 TH THBD THBS1 THRB TICAM1 TICRR TIGAR TIMD4 TIMP1 TIMP2 TIMP3 TLR2 TLR3 TLR4 TLR5 TLR7 TLR9 TM9SF1 TMEFF2
TMPRSS2 TMPRSS4 TMPRSS9 TMSB4X TNF TNFAIP3 TNFRSF10A TNFRSF10B TNFRSF11B TNFRSF12A TNFRSF13B TNFRSF1B TNFRSF6B TNFRSF8 TNFRSF9 TNFSF10 TNFSF11 TNFSF12 TNFSF13 TNFSF13B TNIP1 TNIP2 TNIP3 TNNC1 TNNI1
TNNI3 TNRC6A TOP2A TP53 TP63 TP73 TPCN1 TPI1 TPP1 TRAF1 TRAF2 TRAF3IP2 TRAF4 TRIB2 TRIM32 TRIM5 TRPC6 TRPV1 TRPV5 TSC2 TSG101 TSLP TTN TTPA TTR
TWIST1 TXN TXNL4A TXNRD1 TYR TYRP1 UBA52 UBB UBC UBE2C UBE2D1 UBE2N UBE2V2 UBE3A UBR4 UBXN1 UCP2 UGDH UGGT1 UGT1A1 UGT1A10 UGT8 UNC5B UNG UPF2
USH1C USP10 USP19 USP2 USP6 VAMP7 VAPA VCAM1 VCAN VCP VDAC3 VDR VEGFA VEGFC VHL VIM VIP VKORC1 VTN VWF WARS1 WAS WDHD1 WIF1 WNK4
WNT1 WNT2 WNT3 WNT3A WNT5A WNT5B WRN WWOX WWTR1 XIAP XPA XPO1 XRCC1 XRCC4 XRCC6 YAP1 YBX1 YES1 YIPF5 YWHAB YY1 ZAP70 ZBTB17 ZDHHC17 ZDHHC3
ZEB2 ZFP36 ZFYVE21 ZFYVE27 ZFYVE28 ZKSCAN1 ZNF23 ZNRF3

Gene set: ability
